Organism: Mus musculus
Source: Enrichr library Allen Brain Atlas
Set type: genes expressed above or below the brain average in a brain structure
Resource: http://www.brain-map.org/

Up-regulated or higher (301):
Srms, Neil2, Gpr3, Vsig2, Btnl2, Rapgef6, Hnf4g, Cpa5, Cacng1, Tmprss15, Rac2, Cep68, Psma7, Abcc12, Asb7, Art1, Guf1, Tnnc1, Pdss2, Trip13, Kat2a, Fli1, Vgll2, Or8d4, Rnf183,
Cwh43, H13, LOC730159, Snapc5, Hacd2, Dhdds, TAS2R10, Lrrc30, Dolpp1, Lipt1, Dnmbp, Il1rn, Galnt5, Atxn7l3b, Sit1, Ghrl, Zfr, Or10a2, Amhr2, Pof1b, Rhag, Cd300c, Gata1, Fndc7, Alas2,
Prdm1, Sra1, Ankrd1, Cd163, Cyba, Setdb2, Afap1l1, Ghdc, Hdlbp, Ralbp1, Pate2, Adrb1, Sarnp, Il1b, She, Tmed9, Pik3r5, Spaca3, C17ORF89, Phf12, Nphp1, Rpl7l1, Slc13a5, Ube2u, Prr15l,
Vmp1, Fat3, Chit1, Gstcd, Klhl31, Vwa2, Abcb4, Adamts9, Ptf1a, Scube1, Pnrc1, Clec7a, Fgf23, Llph, Ushbp1, Stx11, Bub1b, Tas2r131, C1d, Tmem14a, Sox17, Tada3, Ftmt, Pirt, Slc22a14,
Tfec, Dyrk1a, Arfgef1, Mettl27, Entpd8, Cask, Deup1, Akap6, C1ORF185, Aldh3b1, Egr4, Pot1a, Foxa3, Dpp4, Ahrr, Upf3b, Klhl36, ZNF648, Rps6ka4, Rapgef1, Ube2e1, Psen1, Cytip, Csn3, Armcx3,
Htr5a, Acrv1, Efna4, Akap7, Oxsm, Hivep1, Klk9, Mdh1b, Htr2a, Pkn2, Cd79b, Pramel13, Ecd, Gng5, Cdh10, Smpd1, Fbxl2, ZNF43, FLJ22184, Zfp74, Zfp770, Mst1, Noxa1, LTO1, Eipr1,
Kctd11, Ptgs1, Cpsf3, Prom1, Chmp6, Cdyl2, Muc15, Trpv2, Ltbr, S1pr3, Med11, Pemt, Nhlrc3, Apbb3, Ccl1, Helt, Nr5a1, Ubxn6, Ccdc27, Fhod3, Wnt2, C1ORF106, Acvr1b, Rbpms, Abcc5,
Krt71, ZNF595, Rbm11, Cd300lb, Myl4, Psmb6, Zbtb39, Mbip, Bnip3, Krt36, Dusp22, Nhp2, Wdr4, Magohb, Dusp23, Ncapg2, C1qtnf6, Chic2, Naa25, Recql4, Kash5, C10ORF2, Tbc1d23, Rbm19, Susd5,
Dpep2, Tdrd5, Rbm18, Gfra2, Dynlt4, P2ry6, Ccnyl1, Gabrr1, C3ORF18, Ciao2a, Plac8, OR7C1, Ly9, Rab44, Btg4, Mixl1, Bak1, Tmem63c, Trpm1, C19ORF68, Dut, Erich1, Fgfbp1, Atg4a, Usp12,
Prss27, Pdlim5, Dmbx1, Clnk, Tpd52, Ulk3, Atr, Cnga1, Slpi, Wwc1, Rint1, Krtap15-1, Atrx, Neurog2, Myo1g, Or10v1, Bpi, Plk4, Lrrc19, Pon3, Laptm5, Terb1, Arrdc5, Tmem54, Pdlim7,
Gdf5, Slc35f2, Ctbs, Myocd, Zfyve21, Traf4, Sirt4, Tmem52, Nmb, Fcer2a, Gipc1, Grm3, Golga4, CYP2C9, Kcnk2, Lratd2, Slc5a8, Sh3bp5l, Smyd3, Zfp503, Itga11, Vax1, Cenpb, Gngt1, Sart1,
Nfkb2, E4f1, Ppp1r35, Eomes, Ces5a, Tgm6, Rexo1, Pak5, Or56a3, Foxm1, Hmcn1, Cggbp1, Gngt2, Pou2f2, Cox15, Tatdn3, Nanos1, C11ORF94, Sel1l, Kel, Pacc1, Fzd10, Tmem40, Ccl5, Mtr,
Calcrl

Down-regulated or lower (300):
ACSM2A, Adam28, Adamts13, Adcy7, Adpgk, Agmat, Aktip, Alkbh3, Amigo2, Ampd2, Amy2b, Anln, Apcs, Apeh, Arhgef40, Armc9, As3mt, Aspm, Tat, Atg10, Atp13a4, Auh, Avpr1a, Banf2, Bik,
Blmh, Bpifb2, Bpifc, Btd, C17ORF53, C1ORF228, C4ORF50, Cachd1, Camsap1, Carmil3, Castor1, Cbfb, Ccdc137, Ccdc158, Ccdc54, Ccnd3, Ccne2, Cdc7, Cdh23, Cep70, Cgnl1, Chchd1, Chdh, Ciao1, Cib3,
Cideb, Clic6, Col4a5, Copb2, Coq7, Cox16, Creb3l1, Crebzf, CSHL1, Cstb, Cubn, Cxcl13, Cyp26a1, Cyp26b1, Cysltr1, Dcxr, Ddx31, Dennd1b, Dennd2c, Dip2c, Dlk1, Dnai7, Dnajb7, Dnpep, Dpm3,
Dram1, Dtna, Dydc2, Ece2, Ecel1, Eci1, Edem1, Efcab9, Efemp2, Efhd1, Ehd2, Ell3, Entrep1, Esyt1, Ets1, Evpl, Exd1, Exoc4, F3, Fam110a, Fbln1, Fbxl13, Fgf13, Fhdc1, Fnta,
Folr2, Foxo4, Fshb, Fzd8, Gabra2, Gabrq, Gast, Gemin5, Ghr, Ghrh, Gjb6, Gjc3, Gkap1, Glo1, Gltp, Gpc3, Grb10, Grid2ip, Ppox, Hcrtr1, Higd1a, Hnf4a, Hsd17b2, Idh2, Igsf10,
Impg1, Irag1, Itgb1bp1, Itpr2, Jpt2, Jund, Kank4, Kcnj16, KIAA0391, Lamtor2, Lap3, Lat, Lax1, Ldlr, Letmd1, Lfng, Lgals2, LGALS9B, Lmx1b, Lrig1, Ltc4s, Ly75, Lysmd3, Maob, Mavs,
Mgp, Mill2, Mitd1, Mki67, Mlana, Mmp8, Morc1, Mpp4, Mrap2, Msx1, Mtmr10, Mtrr, Myadml2, Nat8, Ndufs8, Nek1, Nfe2l3, Nhs, Nodal, Nop53, Nr1h3, Nr2e3, Nrbp1, Nuak2, Nup37,
Nxn, Omd, Or4m1, Or5a1, Orc3, P2rx5, P2ry14, Padi6, Pde6c, Peg10, Pepd, Phf20, Pigp, Pkd2l1, Pla2g4a, Pla2g7, Plcb3, Plekhg2, Plg, Plxnb3, Pnck, Pou2af1, Pou2af3, Pou2f1, Pou5f1,
Ppfibp2, Prkra, Prodh2, Prox1, Prpf40b, Prss42, Prss58, Ptch1, Ptpn18, Qprt, Rassf6, Rbpms2, Rc3h1, Rcan3, Rchy1, Rcl1, Rec8, Ret, Riok1, Ripply2, Rpp40, Rprd2, Rpusd4, Rsu1, Scarb1,
Scn7a, Sdsl, Serping1, Sft2d2, Sgcg, Shh, Slc11a2, Slc17a6, Slc25a34, Slc29a1, Slc29a4, Slc43a1, Slc4a2, Slc6a9, Sncg, Snx22, Sparc, Spast, Spink8, Spint2, Spn, Spopl, Sspo, St8sia4, Stard10,
Steap2, Stk32a, Stx18, Suox, Susd3, Suv39h2, Syce2, Taar2, Tacr3, Taf13, TAS2R1, TAS2R60, Tbc1d12, Tdo2, Tespa1, Them4, Tmbim4, Tmem106c, Tmem117, Tmem190, Tnfrsf13c, Tns2, Tonsl, Trim28, Tshz2,
Tspan6, Ttll8, Ttyh2, Tube1, Txnip, Tysnd1, Vat1l, Vpreb3, Vrk2, Wnt16, Wnt2b, Wnt6, Wwp2, Yars1, Yipf2, Zcchc12, Zfhx3, Zfp423, Zfp512, Zfp521, Zfp609, Zfp846, Zfp879, Zswim1, Zswim2

Gene list: Orbital area, lateral part, layer 2/3
